Gene list: PMC4367834-12864 2014 6889 MOESM9 ESM.xlsx-Network ROS-ABCB6 ROS1
Species: Homo sapiens
Database: Enrichr library Rummagene kinases
Study: PMC4367834
Set type: gene sets mined from supplementary tables of open-access papers
Resource: https://rummagene.com/

Genes (50):
PRDX2, NQO1, MAFG, PRDX1, SLC7A11, SOD2, ABCC5, G6PD, GCLC, MGST2, TXN, CEBPA, CUL3, ADO, GSTM2, GSTM3, BLVRB, AOX1, FTH1, PRDX3, SQSTM1, EPHX1, HMOX1, NFE2L2, PRDX5,
HES1, SLC25A25, IDH1, GSR, LPL, SOD1, FECH, GPX1, TXNRD2, TXNRD1, RXRA, PRDX4, GPX4, ABCC1, TKT, SRXN1, CAT, KEAP1, AHR, SIRT3, FTL, SLC44A3, GCLM, YAF2, SLC48A1
